MON2 (Homo sapiens): relations recorded in curated interaction databases

MON2 interacts with ABHD12 (BioGRID) [PMID 33961781]; ACP3 (BioGRID) [PMID 28675297]; ANKFY1 (BioGRID) [PMID 22863883]; AQP3 (BioGRID) [PMID 33961781]; ARMC8 (BioGRID) [PMID 29911972]; ATG16L1 (BioGRID) [PMID 37689310]; B3GAT1 (BioGRID) [PMID 34079125]; BCAR1 (BioGRID) [PMID 33001583]; BET1 (IntAct/BioGRID) [PMID 29568061]; BSG (BioGRID) [PMID 34709727]; BTNL9 (BioGRID) [PMID 33961781]; C19orf38 (BioGRID) [PMID 33961781]; C9orf78 (BioGRID) [PMID 35241646]; CA14 (BioGRID) [PMID 26186194, 33961781]; CAV1 (BioGRID) [PMID 34079125]; CCNF (BioGRID) [PMID 36114006]; CD40 (BioGRID) [PMID 33961781]; CFTR (IntAct) [PMID 36012204]; CLEC16A (BioGRID) [PMID 36538041]; COMMD5 (BioGRID) [PMID 33961781]; CUL3 (BioGRID) [PMID 35563538]; CXADR (BioGRID) [PMID 34079125]; DDRGK1 (BioGRID) [PMID 32807901]; DUSP2 (BioGRID) [PMID 28675297]; EBAG9 (BioGRID) [PMID 34079125].
MON2 interacts with EFNB1 (BioGRID) [PMID 33961781]; EGFR (IntAct/BioGRID) [PMID 23956138, 35384245]; ELOVL5 (BioGRID) [PMID 34079125]; EPHA8 (IntAct/BioGRID) [PMID 35384245]; ERGIC2 (BioGRID) [PMID 34079125]; ESR2 (BioGRID) [PMID 29509190]; F2RL1 (BioGRID) [PMID 33961781]; FFAR1 (BioGRID) [PMID 33961781]; FGFR1 (IntAct/BioGRID) [PMID 35384245]; FGFR2 (IntAct/BioGRID) [PMID 35384245]; FLT1 (IntAct/BioGRID) [PMID 35384245]; FLT4 (IntAct/BioGRID) [PMID 35384245]; FOXA1 (BioGRID) [PMID 30572598]; GGA1 (IntAct/BioGRID) [PMID 18418388]; GGA3 (IntAct/BioGRID) [PMID 18418388]; GJA1 (BioGRID) [PMID 34079125]; GJD3 (BioGRID) [PMID 34079125]; GOLGA1 (BioGRID) [PMID 34079125]; GOLGA2 (BioGRID) [PMID 34079125]; GORASP1 (BioGRID) [PMID 34079125]; GPR182 (BioGRID) [PMID 33961781]; GPR45 (BioGRID) [PMID 33961781]; H1-4 (BioGRID) [PMID 35831314]; HIF1A (BioGRID) [PMID 27320910]; HLA-B (BioGRID) [PMID 33961781].
MON2 interacts with HLA-C (BioGRID) [PMID 33961781]; HLA-DQB1 (BioGRID) [PMID 33961781]; HMGN2 (IntAct/BioGRID) [PMID 30021884]; HSCB (IntAct/BioGRID) [PMID 28380382]; IFITM3 (BioGRID) [PMID 30833792]; IGF1R (IntAct/BioGRID) [PMID 35384245]; LAMTOR1 (BioGRID) [PMID 34079125]; MFSD4A (BioGRID) [PMID 33961781]; MGARP (BioGRID) [PMID 33961781]; MMS19 (BioGRID) [PMID 22678362]; MS4A4A (BioGRID) [PMID 30833792]; MTNR1B (IntAct/BioGRID) [PMID 26514267]; NPTN (BioGRID) [PMID 33961781]; NPY2R (BioGRID) [PMID 33961781]; NTRK1 (IntAct/BioGRID) [PMID 25921289, 35384245]; NTRK3 (IntAct/BioGRID) [PMID 35384245]; NUP155 (BioGRID) [PMID 34079125]; OBSCN (BioGRID) [PMID 33961781]; OCLN (BioGRID) [PMID 34079125]; OPALIN (BioGRID) [PMID 33961781]; OPRM1 (IntAct/BioGRID) [PMID 28514442, 33961781]; P2RY10 (BioGRID) [PMID 33961781]; P2RY6 (BioGRID) [PMID 30833792]; P2RY8 (BioGRID) [PMID 33961781]; PAAF1 (BioGRID) [PMID 22863883].
MON2 interacts with PDE2A (BioGRID) [PMID 33087821]; PDGFRB (IntAct/BioGRID) [PMID 35384245]; PEX3 (BioGRID) [PMID 34079125]; PFN1 (BioGRID) [PMID 34079125]; PLD3 (BioGRID) [PMID 35007762]; PLEKHA4 (BioGRID) [PMID 31091453]; POMK (IntAct/BioGRID) [PMID 32707033]; PRKN (BioGRID) [PMID 35256949]; PTPMT1 (BioGRID) [PMID 28675297]; PTPRH (BioGRID) [PMID 28675297]; PTPRM (BioGRID) [PMID 28675297]; PTPRN (BioGRID) [PMID 27432908]; PTPRN2 (IntAct/BioGRID) [PMID 27880917]; PTPRU (BioGRID) [PMID 28675297]; PXN (BioGRID) [PMID 34079125]; RAB11A (BioGRID) [PMID 34079125]; RAB3B (BioGRID) [PMID 34079125]; RAB4A (BioGRID) [PMID 34079125]; RAB5A (BioGRID) [PMID 34079125]; RAB7A (BioGRID) [PMID 34432599]; RAB9A (BioGRID) [PMID 34079125]; RAF1 (IntAct/BioGRID) [PMID 32707033]; RIGI (BioGRID) [PMID 32513696]; ROCK1 (BioGRID) [PMID 22863883]; S1PR1 (BioGRID) [PMID 33961781].
MON2 interacts with S1PR4 (BioGRID) [PMID 33961781]; SDC2 (BioGRID) [PMID 33961781]; SDC3 (BioGRID) [PMID 28675297]; SIGLECL1 (IntAct/BioGRID) [PMID 28514442, 33961781]; SLAMF1 (BioGRID) [PMID 33961781]; SLC15A3 (BioGRID) [PMID 30833792]; SLC16A11 (IntAct) [PMID 28666119]; SPINT2 (BioGRID) [PMID 33961781]; SPTAN1 (IntAct/BioGRID) [PMID 30021884]; SPTLC1 (BioGRID) [PMID 35271311]; STOM (IntAct/BioGRID) [PMID 27173435]; STX6 (BioGRID) [PMID 34079125]; STX7 (BioGRID) [PMID 34079125]; TACSTD2 (BioGRID) [PMID 33961781]; TAF12 (BioGRID) [PMID 35271311]; TGOLN2 (IntAct/BioGRID) [PMID 29568061]; TIPARP (BioGRID) [PMID 35439318]; TMEM9 (BioGRID) [PMID 33961781]; TMEM9B (BioGRID) [PMID 33961781]; TMPRSS11B (BioGRID) [PMID 34709727]; TMPRSS2 (BioGRID) [PMID 34709727]; TMPRSS4 (BioGRID) [PMID 34709727]; TNFRSF1A (IntAct) [PMID 14743216]; TNFRSF1B (IntAct) [PMID 14743216]; TNFSF13B (BioGRID) [PMID 26186194, 30833792, 33961781].
MON2 interacts with TNFSF14 (BioGRID) [PMID 33961781]; TNFSF8 (BioGRID) [PMID 33961781]; TOP3B (BioGRID) [PMID 35748872]; TRIM66 (BioGRID) [PMID 31753913]; TRIM67 (BioGRID) [PMID 36215168]; TYRO3 (IntAct/BioGRID) [PMID 35384245]; UNC93B1 (BioGRID) [PMID 30833792]; UPK2 (BioGRID) [PMID 33961781]; VASN (IntAct/BioGRID) [PMID 28514442, 33961781]; VCP (BioGRID) [PMID 29540532]; VIRMA (BioGRID) [PMID 29507755]; VSIG4 (BioGRID) [PMID 33961781]; XPO1 (BioGRID) [PMID 35831314]; ZFPL1 (BioGRID) [PMID 34079125].